mmu-miR-2139
Mus musculus, Enrichr library TargetScan microRNA 2017

Set type: predicted targets of a microRNA
Resource: http://www.targetscan.org/

Genes (543):
2900026A02Rik, a, Abcg5, Abtb1, Acacb, Acer3, Ccr9, Actbl2, Acvr1c, Adamts6, Adamtsl1, Adat2, Adipor2, Adnp2, Aff4, Aga, Ago3, Ajap1, Ak2, Akap10, Akap11, Akap13, Akt3, Aldob, Alpk3,
Amfr, Amotl1, Ankrd13b, Ankrd27, Anks1b, Ano4, Anp32e, Antxr2, Ap4e1, Apaf1, Apba2, Hap1, Apold1, Aqp2, Arb2a, Arf3, Arf6, Arhgap35, Arhgap36, Arhgdia, Arhgef37, Arid1b, Ark2c, Arl6ip5, Arsb,
Arx, Asap1, Atg2b, Atp6v0a1, Atxn2l, Auts2, Bach1, Barhl1, Bcl11a, Bcl2l11, Bdh1, Bicd2, Bloc1s5, Bmp2, Brd3, Bsn, C11ORF87, C11ORF95, C11ORF96, C18ORF32, C1ORF116, C1ORF141, C1ORF21, Cacna1e, Cadm2,
Calhm1, Camta1, Canx, Casp3, Cav1, Cbarp, Cbln1, Ccdc157, CCDC169-SOHLH2, Ccdc3, Ccdc97, Ccm2l, Ccn1, Ccnf, Ccng2, Ccnh, Ccnj, Cd22, Cd2ap, Cd4, Cd52, Cdh22, Cdk12, Celsr1, Cenpp,
Cep63, Chd4, Chfr, Clcn4, Cldn5, Clstn3, Clybl, CMTM2, Cnpy3, Cnst, Coil, Col6a6, Cops3, Cpne2, Creb5, Crebl2, Crhr1, Cux1, Cx3cl1, Cxcl14, Cxcr3, Cyth1, D5Ertd579e, Dagla, Dcp1a,
Dctn4, Ddah1, Ddx23, Cit, Dhfr, Dio3, Disc1, Dnajc27, Dnm3, Dpy19l3, Dst, Dusp15, Dusp7, Dyrk1a, Ednrb, Eea1, Efhd2, Efnb2, Efnb3, Egfl8, Ell, Elovl2, Emx2, Hlf, Epb41l4b,
Epb41l5, Epha5, Erlin2, Etf1, Etnk1, Ext2, Faf2, Fam149b, Fam20a, Fbxo40, Fbxw2, Fgfbp3, Fgl2, Fhip2b, Fmn2, Fosl2, Foxj2, Foxj3, Foxk2, Foxl2, Frmd4a, Fto, Galnt10, Galnt2, Gapt,
Gch1, Gcnt2, Gdap2, Rgs16, Gdnf, Get4, Gfi1, Gfra3, Gnaz, Gng2, Gphr, Gpr180, Gpr39, Gpr83, GPR89B, Gprin1, Gpt2, Grin3a, Grk2, Grsf1, Gspt1, Gtf2i, Gzf1, Hand1, Hdlbp,
Heatr4, Hey1, Hipk2, HLA-DOA, Hmga1, Hnrnpul2, Hormad2, Hoxa5, Hs3st5, Hspa4, Htr2c, Ice1, Icmt, Ift172, Ikbkb, Il16, Il1a, Impa2, Ipmk, Iqcf3, Iqch, Iqsec2, Isl2, Itga3, Itgb1,
Itgb5, Jph2, Jpt1, Junb, Jund, Kalrn, Kazald1, Kcmf1, Kcna6, Kcng4, Kcnk10, Kcnn3, Kif21b, Klf10, Klf9, Klhdc4, KLLN, Laptm5, Lclat1, Lcor, Lgi2, Lgr4, Lhfpl6, Limd1, Lingo2,
Lmo3, Lnx2, Lrrc14, Lrtm2, Lynx1, Mafb, Maff, Magix, Map2k7, Map3k10, Map3k13, Map9, Mapk4, Ebf3, Marveld1, Matn3, Mbnl2, Mbnl3, Mcm10, Mdfic, Mdga1, Meox1, Mical2, Mims2, Mipol1,
Mitf, Mlh3, Mmp10, Mmp15, Mmp2, Mn1, Mobp, Mog, Morn4, Mpp2, Mpped2, Mrap2, Mrpl16, Mrpl22, Mrpl38, Msi1, Mturn, Muc21, Mul1, Mxd1, Mxi1, Mylk4, Myo5b, Mysm1, Naaa,
Nanos1, Nav1, Ncoa2, Ncoa5, Ndst1, Nebl, Nfe2l1, Nkain4, Nmur1, Nnat, Nob1, Nos1ap, Nr2e1, Nrcam, Ntm, Ntrk3, Nufip2, Nynrin, Onecut2, Opa1, Osbp2, Osbpl3, Osmr, Otud3, Paqr3,
Pax8, Pcgf3, Pclo, Pdcd6ip, Pde7a, Peak1, Pex14, Pfkfb2, Phactr2, Pigk, Pik3cd, Pip5k1c, Pitpnm2, Pitpnm3, Pitx1, Pknox1, Plcb1, Plekhg7-ps1, Pnrc2, Podxl2, Polr1a, POLR2J3, Pou3f1, Ppfia3, Ppm1e,
Ppme1, Ppp1r26, Ppp3ca, Prdm16, Prelp, Mbp, Prkacb, Proser1, Prpf18, Prpf4b, Cap1, Prtg, Prtn3, Prxl2b, Psme3ip1, Ptgis, Ptpn21, Pts, Pym1, Rab26, Rab2a, Rab3b, Rab5b, Rab5c, Racgap1,
Rad21l, Ralb, Ralgapa2, Ralgps1, Rapgef6, Rasip1, Rassf2, Rassf3, Rassf5, Rassf8, Rbm15b, Rbm33, Rbpms2, Rc3h1, Rcan2, Reep2, Rfx7, Rhebl1, Rmnd5a, Rnf169, Rnf39, Rnf41, Rps6kl1, Rrp1b, Rrp36,
Runx1, Samd4b, Sbf2, Sbk1, Sbno2, Scara5, Scn3b, Sdk2, Sec14l2, Sec16b, Sec23a, Secisbp2l, Senp1, Senp5, Serac1, Sfn, Sh3pxd2a, She, Shmt2, Shox2, Sik1, Six1, Ski, Slc13a3, Slc1a4,
Slc1a7, Slc25a53, Slc41a1, Slc45a2, Slc49a4, Slc72a1, Smco3, Smoc1, Smurf1, Snrnp48, Snx10, Snx13, Snx21, Socs1, Sohlh2, Sort1, Sox1, Sox12, Sox21, Spin1, Spred1, Spry4, Srgap2, Srrm1, Ssh2,
Stard8, Stat1, Stxbp1, Stxbp4, Supt7l, Susd5, Syngr2, Sys1, Syt6, Tanc1, Tbc1d13, Tcof1, Tcp11l1, Tenm4, Tent4a, Tent5a, Tet3, Tex22, Tgfa, Timp2, Tle3, Tm9sf4, Tmed1, Tmem151a, Tmem174,
Tmem176b, Tmem177, Tmem186, Tmem203, Tmem237, Tmem245, Tmem41a, Tns3, Tpbg, Tpd52, TRABD2A, Traf5, Trim36, Trim45, TRL-AAG2-3, Trpm7, Trps1, Tsku, Tspan5, Tspan9, Ttc28, Ttc39c, Ttll10, Tubb1, Tyrp1,
Ube2f, Ube2g1, Ube2l3, Ube4b, Ubfd1, Ubl3, Ubqln1, Ubxn10, Ufm1, Unc5cl, Unc80, Urgcp, Usp10, Usp6nl, Usp7, Vamp1, Vamp4, Vangl1, Vapb, Vash2, Wasf3, Wdr48, Xrra1, Yif1b, Yrdc,
Ywhag, Zbtb1, Zbtb34, Zbtb40, Zbtb49, Zc3h18, Zdhhc3, Zfp207, Zfp322a, Zfp410, Zfp652, Zfyve27, Zhx1, Zic4, Zmynd8, ZNF781, Znrf1, Zzz3
